# L-arginine biosynthetic process

Organism: Arabidopsis thaliana
Source: Gene Ontology annotations
Aspect: biological process
Evidence codes: IBA biological aspect of ancestor; IEA electronic annotation; IMP mutant phenotype; NAS non-traceable author statement; TAS traceable author statement

The chemical reactions and pathways resulting in the formation of arginine, 2-amino-5-(carbamimidamido)pentanoic acid.

Genes annotated directly (7):
- NAGK (N-acetyl-l-glutamate kinase): acts upstream of or within, TAS PMID:16377628 | involved in, IEA; IBA
- AT2G37500 (arginine biosynthesis protein ArgJ family): involved in, IEA
- WIN1 (HOPW1-1-interacting 1): acts upstream of or within, IMP PMID:23321422 | involved in, IBA; IEA
- CARB (carbamoyl phosphate synthetase B): acts upstream of or within, NAS PMID:16545809 | involved in, IEA
- AT4G17830 (Peptidase M20/M25/M40 family protein): involved in, IEA
- CARA (carbamoyl phosphate synthetase A): involved in, IBA; IEA
- OTC (ornithine carbamoyltransferase): involved in, IBA

Genes annotated directly: involved in, IEA; IBA (5):
- AT2G19940 (Putative N-acetyl-gamma-glutamyl-phosphate reductase)
- AT4G24830 (arginosuccinate synthase family)
- AT5G10920 (L-Aspartase-like family protein)
- NAGS1 (N-acetyl-l-glutamate synthase 1)
- NAGS2 (N-acetyl-l-glutamate synthase 2)

Identifier: GO:0006526
Synonyms: arginine anabolism; arginine biosynthesis; arginine formation; arginine synthesis
Parent terms: is a arginine metabolic process; is a glutamate family amino acid biosynthetic process
